Organism: Homo sapiens
Source: Gene Ontology annotations
Aspect: biological process
Evidence codes: IEA electronic annotation; IMP mutant phenotype

Genes annotated directly (5):
- BMP4 (bone morphogenetic protein 4): involved in, IEA
- BMP2 (bone morphogenetic protein 2): involved in, IEA
- RUNX1 (RUNX family transcription factor 1): involved in, IMP PMID:28111278
- CSF1R (colony stimulating factor 1 receptor): involved in, IEA
- SPI1 (Spi-1 proto-oncogene): involved in, IMP PMID:28111278

Further genes annotated to more specific terms (111):
KDM1A, CLPB, SBNO2, TFRC, CEBPE, IL33, DHRS2, PIK3CD, ANXA2, EPHA2, ITGB1, F2RL1, LBR, IL1A, OSTM1, SRC, HLA-DRB1, IL31RA, TNFSF11, ITGA9, SRP54, QKI, IGHE, UBD, LEF1,
IL4, EFNA2, OSCAR, MT1G, CSF1, THOC5, TYROBP, IL1R2, MMP9, PDE2A, CAMK4, TNFRSF11A, PARP1, CFLAR, DCSTAMP, CD4, TRAF6, TAOK3, SIRT1, VPS54, PPARG, GAB2, SOCS1, CBFA2T3, STAT5A,
GATA1, SH3PXD2A, IREB2, IL1RAP, BATF3, IL33R, SNX10, BAP1, TGFBR2, NR3C1, GLO1, TREM2, PIR, CEBPA, BATF, PRTN3, CDC42, CD81, GPR183, IGSF23, VEGFA, IL1B, TCTA, TAL1, APP,
GATA2, IFNG, FARP2, CSF2, RXRA, CASP8, UCP2, CCR7, BATF2, IL20, MYH9, PDE1B, TF, IL34, CCL19, IL20RA, NRROS, P2RX5, JAGN1, FOXP1, CSF3, GATA3, SLC4A2, KIT, LYN,
NPM1, LIF, IFI16, MAPK14, IL20RB, IL15, OCSTAMP, ARID3C, ATP6AP1, CCN4, TLR2

GO term: myeloid leukocyte differentiation
The process in which a relatively unspecialized myeloid precursor cell acquires the specialized features of any cell of the myeloid leukocyte lineage.
Identifier: GO:0002573
Synonyms: myeloid leucocyte differentiation
Parent terms: is a leukocyte differentiation; is a myeloid cell differentiation
Child terms with annotated genes: monocyte differentiation (18); macrophage differentiation (32); osteoclast differentiation (41); granulocyte differentiation (16); myeloid dendritic cell differentiation (10); mast cell differentiation (2); mature conventional dendritic cell differentiation (5)
